glial cell apoptotic process (GO:0034349)
Drosophila melanogaster, FlyEnrichr library GO Biological Process GeneRIF

Set type: genes linked to the term through PubMed papers that mention both

Genes (13):
- 192347
- ban
- dl (dorsal)
- egr (eiger)
- elav (embryonic lethal abnormal vision)
- mask (multiple ankyrin repeats single KH domain)
- mir-285 (mir-285 stem loop)
- Myc (Myc)
- N (Notch)
- pros (prospero)
- Ret (Ret oncogene)
- mTor (mechanistic Target of rapamycin)
- yki (yorkie)
